distal urethral epithelium
Mus musculus, Alliance of Genome Resources curated wild-type expression

Identifier: EMAPA:35288
Parent terms: part of urethra epithelium
Child terms with annotated genes: urethral plate epithelium of male (65); urethral plate epithelium of female (50)
Aspect: anatomical structure

Genes expressed here (5):
- Gja1 (gap junction protein, alpha 1): (TS21, RNA in situ) PMID:20510229
- Bmp7 (bone morphogenetic protein 7): (TS21, knock-in reporter) PMID:19159697
- Fgf8 (fibroblast growth factor 8): (TS21, RNA in situ) PMID:24479159
- Dsc3 (desmocollin 3): (TS21, RNA in situ) PMID:20510229
- Col17a1 (collagen, type XVII, alpha 1): (TS21, RNA in situ) PMID:20510229

Further genes annotated to more specific terms (68):
Ano9 Anxa8 Apcdd1 Ar Atp1b1 Bnipl Cebpa Clca1 Cldn6 Cldn7 Cmklr2 Cpm Cxcl14 Cyp3a41a Dbndd2 Dgkk Dlx1 Dmd Dsg2 Efna1 Elf3 Entpd3 Esr1 Foxa1 Foxa2
Gata2 Gata3 Igfbp2 Isl1 Kcnk1 Krt15 Krt19 Krt5 Krt6a Krt8 Leat1 Lhx4 Meis1 Mki67 Mrps17 Msx2 Ndrg2 Nfib Nr3c1 Osr1 Pax9 Pgr Pitx2 Ripk4 Rtn2
Rtn4 Satb1 Scel Shh Six6 Slc14a1 Sostdc1 Sox2 Sox7 Tbc1d8 Tfap2c Tjp2 Tspan12 Upk3a Usf1 Wnt4 Wnt5a Wnt7a
